microRNA set: lipoprotein lipid oxidation (GO:0034439)
Species: Homo sapiens
Database: miEAA, GO Annotations indirect mature

microRNAs (10):
hsa-miR-132-5p, hsa-miR-19b-3p, hsa-miR-204-5p, hsa-miR-211-5p, hsa-miR-3119, hsa-miR-4446-5p, hsa-miR-4755-5p, hsa-miR-5006-3p, hsa-miR-623, hsa-miR-6832-3p
